Gene set: Respiratory Distress Syndrome, Adult
Species: Homo sapiens
Database: Enrichr library DisGeNET
Set type: genes associated with a disease
Resource: https://www.disgenet.org

Genes (185):
MIR126, PI3, MIR210, NKX2-1, EGF, ACO2, MDH1, CYP1A1, CCN2, MIR380, LBP, ADIPOQ, LCN2, TNF, MIR127, ALB, HSPA4, MIF, IGF1, NR3C1, IGFBP6, IGFBP3, HSD11B2, VEGFA, CHPT1,
IL17A, CCL2, EIF2AK1, MAP3K1, NLRP3, ACACA, IFRD1, ACE, TEK, EBF1, NFE2L2, POPDC3, MT3, RNU6-392P, NOS3, UGT1A1, LTBR, F3, RAMP2, S100A9, MUC1, TGFB1, TIMP1, SFTPD, EDN1,
AGER, LIM2, PDPN, APC, IL17D, FBLN5, KEAP1, CD40LG, SH2B2, LTA, CD40, CXCL8, FAAH, PRH2, ADCY9, AQP1, EPAS1, IL1RN, SFTPA1, CYB5A, ACE2, IL1B, F5, PLB1, MIR215,
SFTPC, SLC25A11, TFPI, REN, AKR1B1, NFYA, ACAA2, MIR337, GABRB1, FAS, C5, PROS1, NPSR1, SFTPB, LARP1BP2, NFKBIA, KLK3, AD14, NAMPT, IL27, MFN1, HPGDS, CYP3A5, MIR30A, CES3,
ANXA2, IL6, MIR346, BTK, AGT, FOXA2, PLF, ARSD, FGF7, ITGB2, HAP1, BMS1, STAT5B, YWHAZ, STAT5A, HABP2, SEPTIN5, GABPA, MIR26A1, TLR4, IL10, CARMIL1, HMOX1, HSPA1B, PRDX6,
SCGB1A1, IL18, HSPA1A, SERPINE1, TSPAN8, CYP3A7, IL1R1, HGF, CXCL10, MYLK, LCT, AGTR1, XKR3, ANGPT2, NFKB1, SFTPA2, FGFR4, SOD2, ZNF335, MIRLET7D, PROCR, MIR18A, MBL2, S1PR3, MT2A,
THBD, SERPINH1, MIR99A, MIR128-2, IL1A, HMGB1, MIRLET7B, ALAD, MIR19A, PRDX1, MYDGF, S100A4, TBXA2R, PLA2G7, HADHA, GZMB, SARS1, PRF1, PPARA, IL13, MIR30B, PLA2G4A, SERPINC1, EGLN1, RENBP,
FASLG, LY96, MIR135B, PLA2G1B, ABCA3, GNRH1, LINC01194, ITGAM, PSMA4, ANGPT1
